membrane protein ectodomain proteolysis
Homo sapiens, Harmonizome dataset GO Biological Process Annotations 2015

The proteolytic cleavage of transmembrane proteins and release of their ectodomain (extracellular domain). (Gene Ontology, GO_0006509)

Link: http://amigo.geneontology.org/amigo/term/GO:0006509
Set type: biological process

Genes (22):
- ADAM10 (ADAM metallopeptidase domain 10)
- ADAM17 (ADAM metallopeptidase domain 17)
- ADAM19 (ADAM metallopeptidase domain 19)
- ADAM9 (ADAM metallopeptidase domain 9)
- APH1A (aph-1A gamma-secretase subunit)
- BACE1 (beta-secretase 1)
- BACE2 (beta-secretase 2)
- DAG1 (dystroglycan 1)
- ERAP1 (endoplasmic reticulum aminopeptidase 1)
- HM13 (histocompatibility minor 13)
- MYH9 (myosin heavy chain 9)
- NCSTN (nicastrin)
- P2RX7 (purinergic receptor P2X 7)
- PRKCQ (protein kinase C theta)
- PSEN1 (presenilin 1)
- PSEN2 (presenilin 2)
- PSENEN (presenilin enhancer, gamma-secretase subunit)
- RBMX (RNA binding motif protein X-linked)
- SPPL2A (signal peptide peptidase like 2A)
- SPPL2B (signal peptide peptidase like 2B)
- SPPL2C (signal peptide peptidase like 2C)
- SPPL3 (signal peptide peptidase like 3)
